Phospholipase C-mediated cascade; FGFR4
Homo sapiens, Harmonizome dataset Reactome Pathways 2024

Link: https://reactome.org/PathwayBrowser/#/R-HSA-5654228
Set type: pathway
Association: protein-pathway associations from curated pathways
Measurement: association by literature curation

Genes (15):
- FGF1 (fibroblast growth factor 1)
- FGF16 (fibroblast growth factor 16)
- FGF17 (fibroblast growth factor 17)
- FGF18 (fibroblast growth factor 18)
- FGF19 (fibroblast growth factor 19)
- FGF2 (fibroblast growth factor 2)
- FGF20 (fibroblast growth factor 20)
- FGF23 (fibroblast growth factor 23)
- FGF4 (fibroblast growth factor 4)
- FGF6 (fibroblast growth factor 6)
- FGF8 (fibroblast growth factor 8)
- FGF9 (fibroblast growth factor 9)
- FGFR4 (fibroblast growth factor receptor 4)
- KLB (klotho beta)
- PLCG1 (phospholipase C gamma 1)
